Organism: Mus musculus
Source: miEAA, miRPathDB GO Biological process mature

microRNAs (2):
mmu-miR-133a-3p, mmu-miR-133b-3p

microRNA set: negative regulation of cellular response to growth factor stimulus
